Organism: Homo sapiens
Source: miEAA, GO Annotations indirect mature

microRNAs (1166):
hsa-let-7a-5p, hsa-let-7b-5p, hsa-let-7c-5p, hsa-let-7d-5p, hsa-let-7e-5p, hsa-let-7f-5p, hsa-let-7g-5p, hsa-let-7i-5p, hsa-miR-1-3p, hsa-miR-100-3p, hsa-miR-100-5p, hsa-miR-101-3p, hsa-miR-101-5p, hsa-miR-103a-2-5p, hsa-miR-103a-3p, hsa-miR-106a-3p, hsa-miR-106a-5p, hsa-miR-106b-5p, hsa-miR-107, hsa-miR-10a-5p, hsa-miR-10b-3p, hsa-miR-10b-5p, hsa-miR-1178-3p, hsa-miR-1178-5p, hsa-miR-1180-5p,
hsa-miR-1182, hsa-miR-1185-5p, hsa-miR-1193, hsa-miR-1197, hsa-miR-1199-5p, hsa-miR-1200, hsa-miR-1207-5p, hsa-miR-1208, hsa-miR-122-5p, hsa-miR-1225-3p, hsa-miR-1226-3p, hsa-miR-1227-3p, hsa-miR-122b-3p, hsa-miR-122b-5p, hsa-miR-1231, hsa-miR-1233-3p, hsa-miR-1233-5p, hsa-miR-1234-3p, hsa-miR-1237-3p, hsa-miR-1237-5p, hsa-miR-1238-3p, hsa-miR-1238-5p, hsa-miR-124-3p, hsa-miR-124-5p, hsa-miR-1245b-3p,
hsa-miR-1249-5p, hsa-miR-1250-5p, hsa-miR-1251-3p, hsa-miR-1251-5p, hsa-miR-1252-3p, hsa-miR-1252-5p, hsa-miR-1253, hsa-miR-1255a, hsa-miR-1255b-2-3p, hsa-miR-1255b-5p, hsa-miR-125a-5p, hsa-miR-125b-2-3p, hsa-miR-125b-5p, hsa-miR-1264, hsa-miR-1265, hsa-miR-1266-5p, hsa-miR-1267, hsa-miR-1268a, hsa-miR-1268b, hsa-miR-127-5p, hsa-miR-1271-3p, hsa-miR-1273h-3p, hsa-miR-1273h-5p, hsa-miR-1275, hsa-miR-1277-5p,
hsa-miR-128-3p, hsa-miR-1283, hsa-miR-1285-3p, hsa-miR-1287-5p, hsa-miR-129-1-3p, hsa-miR-129-2-3p, hsa-miR-129-5p, hsa-miR-1290, hsa-miR-1292-3p, hsa-miR-1292-5p, hsa-miR-1293, hsa-miR-1294, hsa-miR-1295b-5p, hsa-miR-1296-5p, hsa-miR-1298-3p, hsa-miR-1299, hsa-miR-1301-3p, hsa-miR-1301-5p, hsa-miR-1303, hsa-miR-1304-3p, hsa-miR-1305, hsa-miR-1306-5p, hsa-miR-130b-3p, hsa-miR-130b-5p, hsa-miR-1321,
hsa-miR-1323, hsa-miR-133a-3p, hsa-miR-1343-3p, hsa-miR-1343-5p, hsa-miR-135a-3p, hsa-miR-136-3p, hsa-miR-136-5p, hsa-miR-137-3p, hsa-miR-138-5p, hsa-miR-139-5p, hsa-miR-140-3p, hsa-miR-140-5p, hsa-miR-141-3p, hsa-miR-141-5p, hsa-miR-142-3p, hsa-miR-143-5p, hsa-miR-144-3p, hsa-miR-145-3p, hsa-miR-1468-3p, hsa-miR-1468-5p, hsa-miR-146a-5p, hsa-miR-1470, hsa-miR-148a-3p, hsa-miR-148a-5p, hsa-miR-148b-3p,
hsa-miR-148b-5p, hsa-miR-149-3p, hsa-miR-149-5p, hsa-miR-150-5p, hsa-miR-151a-5p, hsa-miR-151b, hsa-miR-152-3p, hsa-miR-153-5p, hsa-miR-155-5p, hsa-miR-15a-5p, hsa-miR-15b-5p, hsa-miR-16-1-3p, hsa-miR-16-5p, hsa-miR-17-5p, hsa-miR-181a-2-3p, hsa-miR-181a-5p, hsa-miR-181b-5p, hsa-miR-181c-5p, hsa-miR-181d-5p, hsa-miR-1825, hsa-miR-1827, hsa-miR-183-3p, hsa-miR-183-5p, hsa-miR-184, hsa-miR-185-5p,
hsa-miR-186-3p, hsa-miR-186-5p, hsa-miR-187-5p, hsa-miR-188-3p, hsa-miR-18a-5p, hsa-miR-18b-5p, hsa-miR-1908-5p, hsa-miR-1909-3p, hsa-miR-190a-3p, hsa-miR-191-5p, hsa-miR-1910-3p, hsa-miR-1910-5p, hsa-miR-1912-3p, hsa-miR-1914-3p, hsa-miR-1914-5p, hsa-miR-1915-3p, hsa-miR-192-5p, hsa-miR-193a-3p, hsa-miR-193a-5p, hsa-miR-193b-3p, hsa-miR-193b-5p, hsa-miR-194-3p, hsa-miR-195-5p, hsa-miR-196a-3p, hsa-miR-196a-5p,
hsa-miR-196b-5p, hsa-miR-197-3p, hsa-miR-199a-5p, hsa-miR-19a-3p, hsa-miR-19a-5p, hsa-miR-19b-1-5p, hsa-miR-19b-2-5p, hsa-miR-19b-3p, hsa-miR-200a-3p, hsa-miR-200b-3p, hsa-miR-200c-3p, hsa-miR-200c-5p, hsa-miR-202-3p, hsa-miR-202-5p, hsa-miR-203a-3p, hsa-miR-203b-3p, hsa-miR-203b-5p, hsa-miR-204-3p, hsa-miR-204-5p, hsa-miR-2052, hsa-miR-2053, hsa-miR-206, hsa-miR-20a-3p, hsa-miR-20a-5p, hsa-miR-20b-5p,
hsa-miR-21-3p, hsa-miR-21-5p, hsa-miR-210-3p, hsa-miR-211-5p, hsa-miR-2110, hsa-miR-2115-3p, hsa-miR-212-5p, hsa-miR-215-5p, hsa-miR-216a-3p, hsa-miR-216a-5p, hsa-miR-216b-5p, hsa-miR-217-5p, hsa-miR-218-2-3p, hsa-miR-218-5p, hsa-miR-219b-3p, hsa-miR-219b-5p, hsa-miR-221-3p, hsa-miR-221-5p, hsa-miR-222-3p, hsa-miR-223-3p, hsa-miR-223-5p, hsa-miR-2278, hsa-miR-2355-5p, hsa-miR-2392, hsa-miR-23a-3p,
hsa-miR-24-3p, hsa-miR-25-3p, hsa-miR-25-5p, hsa-miR-2681-5p, hsa-miR-2682-3p, hsa-miR-26b-5p, hsa-miR-27a-3p, hsa-miR-27b-3p, hsa-miR-27b-5p, hsa-miR-28-3p, hsa-miR-2909, hsa-miR-296-3p, hsa-miR-297, hsa-miR-298, hsa-miR-29a-3p, hsa-miR-29a-5p, hsa-miR-29b-1-5p, hsa-miR-29b-2-5p, hsa-miR-29b-3p, hsa-miR-29c-3p, hsa-miR-302a-3p, hsa-miR-302b-3p, hsa-miR-302c-3p, hsa-miR-302d-3p, hsa-miR-302e,
hsa-miR-302f, hsa-miR-3064-5p, hsa-miR-3065-3p, hsa-miR-3065-5p, hsa-miR-3074-5p, hsa-miR-30a-5p, hsa-miR-30b-3p, hsa-miR-30b-5p, hsa-miR-30c-1-3p, hsa-miR-30c-2-3p, hsa-miR-30c-5p, hsa-miR-30d-5p, hsa-miR-30e-5p, hsa-miR-3115, hsa-miR-3116, hsa-miR-3120-3p, hsa-miR-3120-5p, hsa-miR-3121-3p, hsa-miR-3122, hsa-miR-3123, hsa-miR-3124-3p, hsa-miR-3125, hsa-miR-3126-3p, hsa-miR-3127-3p, hsa-miR-3128,
hsa-miR-3130-3p, hsa-miR-3130-5p, hsa-miR-3133, hsa-miR-3135a, hsa-miR-3135b, hsa-miR-3140-3p, hsa-miR-3141, hsa-miR-3145-3p, hsa-miR-3148, hsa-miR-3149, hsa-miR-3150a-3p, hsa-miR-3152-5p, hsa-miR-3154, hsa-miR-3156-5p, hsa-miR-3157-5p, hsa-miR-3158-3p, hsa-miR-3159, hsa-miR-3160-5p, hsa-miR-3165, hsa-miR-3166, hsa-miR-3167, hsa-miR-3168, hsa-miR-3170, hsa-miR-3173-3p, hsa-miR-3173-5p,
hsa-miR-3175, hsa-miR-3176, hsa-miR-3177-5p, hsa-miR-3179, hsa-miR-3180-5p, hsa-miR-3184-3p, hsa-miR-3185, hsa-miR-3187-5p, hsa-miR-3190-3p, hsa-miR-3190-5p, hsa-miR-3192-5p, hsa-miR-3193, hsa-miR-3194-3p, hsa-miR-32-3p, hsa-miR-32-5p, hsa-miR-3202, hsa-miR-320a-3p, hsa-miR-320b, hsa-miR-320c, hsa-miR-320d, hsa-miR-320e, hsa-miR-323a-3p, hsa-miR-324-3p, hsa-miR-324-5p, hsa-miR-325,
hsa-miR-326, hsa-miR-329-3p, hsa-miR-329-5p, hsa-miR-330-5p, hsa-miR-331-3p, hsa-miR-335-3p, hsa-miR-335-5p, hsa-miR-338-3p, hsa-miR-342-3p, hsa-miR-342-5p, hsa-miR-345-3p, hsa-miR-34a-5p, hsa-miR-3529-5p, hsa-miR-3605-5p, hsa-miR-3606-5p, hsa-miR-3609, hsa-miR-361-3p, hsa-miR-361-5p, hsa-miR-3612, hsa-miR-3613-3p, hsa-miR-3614-3p, hsa-miR-3616-3p, hsa-miR-3616-5p, hsa-miR-3617-5p, hsa-miR-362-3p,
hsa-miR-362-5p, hsa-miR-3620-3p, hsa-miR-3622b-5p, hsa-miR-363-3p, hsa-miR-363-5p, hsa-miR-3646, hsa-miR-3652, hsa-miR-3658, hsa-miR-3659, hsa-miR-365a-3p, hsa-miR-365b-3p, hsa-miR-3660, hsa-miR-3662, hsa-miR-3663-3p, hsa-miR-3663-5p, hsa-miR-3664-3p, hsa-miR-3664-5p, hsa-miR-3665, hsa-miR-367-3p, hsa-miR-367-5p, hsa-miR-3671, hsa-miR-3672, hsa-miR-3675-3p, hsa-miR-3678-3p, hsa-miR-3679-3p,
hsa-miR-3679-5p, hsa-miR-3681-3p, hsa-miR-3688-5p, hsa-miR-3689a-3p, hsa-miR-3689b-3p, hsa-miR-3689c, hsa-miR-369-3p, hsa-miR-3690, hsa-miR-3691-3p, hsa-miR-3692-3p, hsa-miR-3692-5p, hsa-miR-370-3p, hsa-miR-3713, hsa-miR-3714, hsa-miR-371b-3p, hsa-miR-371b-5p, hsa-miR-372-3p, hsa-miR-373-3p, hsa-miR-373-5p, hsa-miR-374a-5p, hsa-miR-374b-5p, hsa-miR-374c-5p, hsa-miR-375-3p, hsa-miR-376a-5p, hsa-miR-376b-5p,
hsa-miR-376c-3p, hsa-miR-376c-5p, hsa-miR-377-3p, hsa-miR-377-5p, hsa-miR-378a-3p, hsa-miR-378a-5p, hsa-miR-378j, hsa-miR-379-5p, hsa-miR-380-5p, hsa-miR-383-3p, hsa-miR-383-5p, hsa-miR-384, hsa-miR-3913-5p, hsa-miR-3915, hsa-miR-3916, hsa-miR-3919, hsa-miR-3922-3p, hsa-miR-3922-5p, hsa-miR-3923, hsa-miR-3924, hsa-miR-3926, hsa-miR-3927-3p, hsa-miR-3928-3p, hsa-miR-3928-5p, hsa-miR-3929,
hsa-miR-3934-3p, hsa-miR-3934-5p, hsa-miR-3935, hsa-miR-3937, hsa-miR-3938, hsa-miR-3941, hsa-miR-3973, hsa-miR-410-3p, hsa-miR-411-5p, hsa-miR-412-3p, hsa-miR-423-3p, hsa-miR-423-5p, hsa-miR-424-5p, hsa-miR-4252, hsa-miR-4254, hsa-miR-4255, hsa-miR-4256, hsa-miR-4257, hsa-miR-4261, hsa-miR-4262, hsa-miR-4263, hsa-miR-4265, hsa-miR-4267, hsa-miR-4269, hsa-miR-4272,
hsa-miR-4278, hsa-miR-4283, hsa-miR-4284, hsa-miR-4287, hsa-miR-4288, hsa-miR-4289, hsa-miR-429, hsa-miR-4294, hsa-miR-4296, hsa-miR-4300, hsa-miR-4302, hsa-miR-4306, hsa-miR-4307, hsa-miR-431-5p, hsa-miR-4310, hsa-miR-4312, hsa-miR-4316, hsa-miR-4319, hsa-miR-4320, hsa-miR-4322, hsa-miR-4324, hsa-miR-433-3p, hsa-miR-4330, hsa-miR-4423-5p, hsa-miR-4424,
hsa-miR-4428, hsa-miR-4429, hsa-miR-4430, hsa-miR-4432, hsa-miR-4433a-3p, hsa-miR-4434, hsa-miR-4436a, hsa-miR-4436b-3p, hsa-miR-4436b-5p, hsa-miR-4438, hsa-miR-4443, hsa-miR-4446-3p, hsa-miR-4446-5p, hsa-miR-4447, hsa-miR-4450, hsa-miR-4451, hsa-miR-4452, hsa-miR-4455, hsa-miR-4456, hsa-miR-4458, hsa-miR-4460, hsa-miR-4466, hsa-miR-4467, hsa-miR-4468, hsa-miR-4469,
hsa-miR-4471, hsa-miR-4472, hsa-miR-4476, hsa-miR-4478, hsa-miR-448, hsa-miR-4481, hsa-miR-4482-3p, hsa-miR-4482-5p, hsa-miR-4483, hsa-miR-4488, hsa-miR-4491, hsa-miR-4493, hsa-miR-449b-3p, hsa-miR-449c-3p, hsa-miR-4500, hsa-miR-4504, hsa-miR-4505, hsa-miR-4509, hsa-miR-450a-1-3p, hsa-miR-450a-2-3p, hsa-miR-450b-5p, hsa-miR-4510, hsa-miR-4512, hsa-miR-4514, hsa-miR-4516,
hsa-miR-4518, hsa-miR-4522, hsa-miR-4524a-3p, hsa-miR-4524a-5p, hsa-miR-4524b-3p, hsa-miR-4524b-5p, hsa-miR-4525, hsa-miR-4526, hsa-miR-4531, hsa-miR-4533, hsa-miR-4534, hsa-miR-4537, hsa-miR-455-3p, hsa-miR-4632-5p, hsa-miR-4635, hsa-miR-4639-3p, hsa-miR-4640-5p, hsa-miR-4644, hsa-miR-4646-5p, hsa-miR-4648, hsa-miR-4649-3p, hsa-miR-4650-3p, hsa-miR-4650-5p, hsa-miR-4651, hsa-miR-4653-3p,
hsa-miR-4654, hsa-miR-4657, hsa-miR-4658, hsa-miR-4659a-3p, hsa-miR-4659b-3p, hsa-miR-466, hsa-miR-4660, hsa-miR-4662a-3p, hsa-miR-4664-5p, hsa-miR-4665-5p, hsa-miR-4667-3p, hsa-miR-4667-5p, hsa-miR-4668-3p, hsa-miR-4668-5p, hsa-miR-4670-3p, hsa-miR-4680-3p, hsa-miR-4680-5p, hsa-miR-4685-3p, hsa-miR-4690-3p, hsa-miR-4691-3p, hsa-miR-4692, hsa-miR-4693-3p, hsa-miR-4694-3p, hsa-miR-4695-5p, hsa-miR-4697-3p,
hsa-miR-4697-5p, hsa-miR-4698, hsa-miR-4700-5p, hsa-miR-4706, hsa-miR-4709-3p, hsa-miR-4710, hsa-miR-4711-3p, hsa-miR-4712-3p, hsa-miR-4714-3p, hsa-miR-4716-3p, hsa-miR-4716-5p, hsa-miR-4722-3p, hsa-miR-4722-5p, hsa-miR-4723-5p, hsa-miR-4726-5p, hsa-miR-4727-3p, hsa-miR-4728-3p, hsa-miR-4728-5p, hsa-miR-4729, hsa-miR-4731-5p, hsa-miR-4732-3p, hsa-miR-4735-3p, hsa-miR-4735-5p, hsa-miR-4738-3p, hsa-miR-4739,
hsa-miR-4742-5p, hsa-miR-4744, hsa-miR-4745-5p, hsa-miR-4746-3p, hsa-miR-4747-5p, hsa-miR-4749-3p, hsa-miR-4749-5p, hsa-miR-4752, hsa-miR-4753-5p, hsa-miR-4755-3p, hsa-miR-4755-5p, hsa-miR-4756-5p, hsa-miR-4757-5p, hsa-miR-4758-5p, hsa-miR-4759, hsa-miR-4760-5p, hsa-miR-4762-3p, hsa-miR-4762-5p, hsa-miR-4763-3p, hsa-miR-4764-5p, hsa-miR-4767, hsa-miR-4768-3p, hsa-miR-4768-5p, hsa-miR-4769-3p, hsa-miR-4769-5p,
hsa-miR-4771, hsa-miR-4772-5p, hsa-miR-4773, hsa-miR-4774-3p, hsa-miR-4775, hsa-miR-4777-5p, hsa-miR-4779, hsa-miR-4782-5p, hsa-miR-4786-5p, hsa-miR-4793-3p, hsa-miR-4793-5p, hsa-miR-4796-3p, hsa-miR-4797-5p, hsa-miR-4802-5p, hsa-miR-4804-5p, hsa-miR-484, hsa-miR-485-5p, hsa-miR-486-3p, hsa-miR-489-3p, hsa-miR-491-3p, hsa-miR-493-5p, hsa-miR-495-3p, hsa-miR-497-5p, hsa-miR-498-5p, hsa-miR-499a-5p,
hsa-miR-5000-3p, hsa-miR-5004-3p, hsa-miR-5004-5p, hsa-miR-5006-3p, hsa-miR-5007-3p, hsa-miR-5007-5p, hsa-miR-500a-3p, hsa-miR-500a-5p, hsa-miR-500b-3p, hsa-miR-500b-5p, hsa-miR-501-5p, hsa-miR-5010-5p, hsa-miR-5011-5p, hsa-miR-503-5p, hsa-miR-504-3p, hsa-miR-5047, hsa-miR-505-3p, hsa-miR-506-5p, hsa-miR-508-5p, hsa-miR-5087, hsa-miR-5088-3p, hsa-miR-5088-5p, hsa-miR-5089-5p, hsa-miR-5093, hsa-miR-510-3p,
hsa-miR-510-5p, hsa-miR-511-3p, hsa-miR-512-3p, hsa-miR-512-5p, hsa-miR-513b-3p, hsa-miR-514a-5p, hsa-miR-516a-5p, hsa-miR-516b-5p, hsa-miR-517-5p, hsa-miR-5187-3p, hsa-miR-5189-3p, hsa-miR-5189-5p, hsa-miR-518a-5p, hsa-miR-5192, hsa-miR-5194, hsa-miR-5196-3p, hsa-miR-5196-5p, hsa-miR-5197-3p, hsa-miR-519a-3p, hsa-miR-519b-3p, hsa-miR-519c-3p, hsa-miR-519d-3p, hsa-miR-519d-5p, hsa-miR-520a-3p, hsa-miR-520a-5p,
hsa-miR-520b-3p, hsa-miR-520c-3p, hsa-miR-520d-3p, hsa-miR-520d-5p, hsa-miR-520e-3p, hsa-miR-520f-3p, hsa-miR-520f-5p, hsa-miR-520g-3p, hsa-miR-520h, hsa-miR-521, hsa-miR-524-5p, hsa-miR-525-5p, hsa-miR-526b-3p, hsa-miR-526b-5p, hsa-miR-527, hsa-miR-532-3p, hsa-miR-539-3p, hsa-miR-539-5p, hsa-miR-541-3p, hsa-miR-544a, hsa-miR-544b, hsa-miR-545-3p, hsa-miR-548a-3p, hsa-miR-548a-5p, hsa-miR-548ab,
hsa-miR-548ac, hsa-miR-548ad-5p, hsa-miR-548ae-3p, hsa-miR-548ae-5p, hsa-miR-548ah-3p, hsa-miR-548ah-5p, hsa-miR-548aj-3p, hsa-miR-548aj-5p, hsa-miR-548ak, hsa-miR-548am-3p, hsa-miR-548am-5p, hsa-miR-548ap-5p, hsa-miR-548aq-3p, hsa-miR-548aq-5p, hsa-miR-548ar-3p, hsa-miR-548ar-5p, hsa-miR-548as-3p, hsa-miR-548as-5p, hsa-miR-548au-5p, hsa-miR-548av-5p, hsa-miR-548aw, hsa-miR-548ay-5p, hsa-miR-548az-3p, hsa-miR-548az-5p, hsa-miR-548b-3p,
hsa-miR-548b-5p, hsa-miR-548bb-3p, hsa-miR-548bb-5p, hsa-miR-548c-3p, hsa-miR-548c-5p, hsa-miR-548d-3p, hsa-miR-548d-5p, hsa-miR-548e-3p, hsa-miR-548f-3p, hsa-miR-548f-5p, hsa-miR-548g-5p, hsa-miR-548h-3p, hsa-miR-548h-5p, hsa-miR-548i, hsa-miR-548j-3p, hsa-miR-548j-5p, hsa-miR-548k, hsa-miR-548l, hsa-miR-548o-3p, hsa-miR-548o-5p, hsa-miR-548s, hsa-miR-548t-5p, hsa-miR-548u, hsa-miR-548v, hsa-miR-548w,
hsa-miR-548x-3p, hsa-miR-548x-5p, hsa-miR-548y, hsa-miR-548z, hsa-miR-549a-3p, hsa-miR-550a-3-5p, hsa-miR-550a-3p, hsa-miR-550a-5p, hsa-miR-550b-2-5p, hsa-miR-551a, hsa-miR-551b-3p, hsa-miR-551b-5p, hsa-miR-552-3p, hsa-miR-556-3p, hsa-miR-5579-5p, hsa-miR-558, hsa-miR-5580-3p, hsa-miR-5581-3p, hsa-miR-5582-3p, hsa-miR-5584-3p, hsa-miR-5586-3p, hsa-miR-5589-3p, hsa-miR-5589-5p, hsa-miR-559, hsa-miR-5591-5p,
hsa-miR-562, hsa-miR-563, hsa-miR-567, hsa-miR-5680, hsa-miR-5681a, hsa-miR-5683, hsa-miR-5685, hsa-miR-5688, hsa-miR-5690, hsa-miR-5691, hsa-miR-5692a, hsa-miR-5692b, hsa-miR-5692c, hsa-miR-5693, hsa-miR-5698, hsa-miR-570-3p, hsa-miR-5703, hsa-miR-5706, hsa-miR-573, hsa-miR-574-5p, hsa-miR-576-5p, hsa-miR-577, hsa-miR-5787, hsa-miR-580-3p, hsa-miR-580-5p,
hsa-miR-581, hsa-miR-582-5p, hsa-miR-583, hsa-miR-584-5p, hsa-miR-585-3p, hsa-miR-590-3p, hsa-miR-590-5p, hsa-miR-596, hsa-miR-597-5p, hsa-miR-603, hsa-miR-605-3p, hsa-miR-6069, hsa-miR-607, hsa-miR-6071, hsa-miR-6073, hsa-miR-6076, hsa-miR-6077, hsa-miR-608, hsa-miR-6086, hsa-miR-6090, hsa-miR-610, hsa-miR-612, hsa-miR-6124, hsa-miR-6125, hsa-miR-6126,
hsa-miR-6127, hsa-miR-6128, hsa-miR-6129, hsa-miR-613, hsa-miR-6130, hsa-miR-6131, hsa-miR-6132, hsa-miR-6133, hsa-miR-6134, hsa-miR-615-3p, hsa-miR-616-5p, hsa-miR-619-5p, hsa-miR-623, hsa-miR-625-5p, hsa-miR-627-3p, hsa-miR-628-3p, hsa-miR-632, hsa-miR-637, hsa-miR-641, hsa-miR-642a-5p, hsa-miR-643, hsa-miR-644a, hsa-miR-645, hsa-miR-646, hsa-miR-6499-3p,
hsa-miR-650, hsa-miR-6501-3p, hsa-miR-6501-5p, hsa-miR-6502-5p, hsa-miR-6504-3p, hsa-miR-6504-5p, hsa-miR-6506-5p, hsa-miR-6507-3p, hsa-miR-6507-5p, hsa-miR-6508-3p, hsa-miR-6509-3p, hsa-miR-651-3p, hsa-miR-6510-3p, hsa-miR-6511a-5p, hsa-miR-6511b-5p, hsa-miR-6512-3p, hsa-miR-6513-5p, hsa-miR-6514-3p, hsa-miR-6514-5p, hsa-miR-6515-5p, hsa-miR-6516-3p, hsa-miR-6516-5p, hsa-miR-654-5p, hsa-miR-655-3p, hsa-miR-657,
hsa-miR-658, hsa-miR-659-3p, hsa-miR-660-3p, hsa-miR-661, hsa-miR-663a, hsa-miR-665, hsa-miR-668-3p, hsa-miR-670-3p, hsa-miR-670-5p, hsa-miR-6715a-3p, hsa-miR-6715b-5p, hsa-miR-6716-3p, hsa-miR-6717-5p, hsa-miR-6718-5p, hsa-miR-6719-3p, hsa-miR-6720-5p, hsa-miR-6721-5p, hsa-miR-6722-3p, hsa-miR-6726-5p, hsa-miR-6727-3p, hsa-miR-6728-3p, hsa-miR-6730-3p, hsa-miR-6730-5p, hsa-miR-6731-5p, hsa-miR-6732-3p,
hsa-miR-6732-5p, hsa-miR-6733-3p, hsa-miR-6734-3p, hsa-miR-6735-5p, hsa-miR-6737-5p, hsa-miR-6738-5p, hsa-miR-6741-3p, hsa-miR-6741-5p, hsa-miR-6742-3p, hsa-miR-6742-5p, hsa-miR-6744-3p, hsa-miR-6745, hsa-miR-6747-3p, hsa-miR-6747-5p, hsa-miR-6748-5p, hsa-miR-6749-3p, hsa-miR-675-5p, hsa-miR-6751-3p, hsa-miR-6752-3p, hsa-miR-6752-5p, hsa-miR-6754-3p, hsa-miR-6755-3p, hsa-miR-6756-3p, hsa-miR-6756-5p, hsa-miR-6757-5p,
hsa-miR-6758-5p, hsa-miR-6759-5p, hsa-miR-676-5p, hsa-miR-6760-3p, hsa-miR-6760-5p, hsa-miR-6763-5p, hsa-miR-6764-5p, hsa-miR-6765-3p, hsa-miR-6766-5p, hsa-miR-6768-5p, hsa-miR-6769a-3p, hsa-miR-6769a-5p, hsa-miR-6769b-5p, hsa-miR-6770-3p, hsa-miR-6770-5p, hsa-miR-6771-3p, hsa-miR-6776-5p, hsa-miR-6777-5p, hsa-miR-6778-3p, hsa-miR-6778-5p, hsa-miR-6779-5p, hsa-miR-6780a-5p, hsa-miR-6781-3p, hsa-miR-6782-5p, hsa-miR-6783-3p,
hsa-miR-6783-5p, hsa-miR-6785-5p, hsa-miR-6787-5p, hsa-miR-6788-3p, hsa-miR-6788-5p, hsa-miR-6789-5p, hsa-miR-6790-5p, hsa-miR-6794-3p, hsa-miR-6794-5p, hsa-miR-6796-5p, hsa-miR-6797-3p, hsa-miR-6797-5p, hsa-miR-6798-3p, hsa-miR-6798-5p, hsa-miR-6799-3p, hsa-miR-6799-5p, hsa-miR-6804-3p, hsa-miR-6804-5p, hsa-miR-6805-3p, hsa-miR-6805-5p, hsa-miR-6806-3p, hsa-miR-6807-3p, hsa-miR-6807-5p, hsa-miR-6808-5p, hsa-miR-6810-5p,
hsa-miR-6811-3p, hsa-miR-6811-5p, hsa-miR-6812-5p, hsa-miR-6814-5p, hsa-miR-6817-3p, hsa-miR-6818-5p, hsa-miR-6819-3p, hsa-miR-6819-5p, hsa-miR-6820-5p, hsa-miR-6824-5p, hsa-miR-6825-5p, hsa-miR-6826-3p, hsa-miR-6827-5p, hsa-miR-6831-5p, hsa-miR-6832-3p, hsa-miR-6832-5p, hsa-miR-6833-3p, hsa-miR-6833-5p, hsa-miR-6836-5p, hsa-miR-6838-3p, hsa-miR-6838-5p, hsa-miR-6839-5p, hsa-miR-6840-3p, hsa-miR-6842-3p, hsa-miR-6842-5p,
hsa-miR-6843-3p, hsa-miR-6845-3p, hsa-miR-6846-5p, hsa-miR-6847-5p, hsa-miR-6848-3p, hsa-miR-6848-5p, hsa-miR-6849-3p, hsa-miR-6852-5p, hsa-miR-6855-5p, hsa-miR-6856-5p, hsa-miR-6857-5p, hsa-miR-6859-5p, hsa-miR-6860, hsa-miR-6862-3p, hsa-miR-6864-3p, hsa-miR-6866-5p, hsa-miR-6867-3p, hsa-miR-6867-5p, hsa-miR-6870-5p, hsa-miR-6871-3p, hsa-miR-6872-3p, hsa-miR-6873-3p, hsa-miR-6874-3p, hsa-miR-6875-3p, hsa-miR-6876-5p,
hsa-miR-6877-3p, hsa-miR-6878-3p, hsa-miR-6878-5p, hsa-miR-6879-5p, hsa-miR-6880-5p, hsa-miR-6882-5p, hsa-miR-6883-5p, hsa-miR-6884-5p, hsa-miR-6885-3p, hsa-miR-6888-3p, hsa-miR-6889-5p, hsa-miR-6890-5p, hsa-miR-6891-5p, hsa-miR-6893-3p, hsa-miR-6893-5p, hsa-miR-6894-3p, hsa-miR-6894-5p, hsa-miR-6895-3p, hsa-miR-6895-5p, hsa-miR-7-1-3p, hsa-miR-7-2-3p, hsa-miR-7-5p, hsa-miR-708-3p, hsa-miR-7106-3p, hsa-miR-7106-5p,
hsa-miR-7107-5p, hsa-miR-7110-3p, hsa-miR-7110-5p, hsa-miR-7111-5p, hsa-miR-7113-3p, hsa-miR-7114-3p, hsa-miR-7151-3p, hsa-miR-7151-5p, hsa-miR-7152-5p, hsa-miR-7154-3p, hsa-miR-7154-5p, hsa-miR-7155-5p, hsa-miR-7157-5p, hsa-miR-7158-3p, hsa-miR-7160-5p, hsa-miR-7161-3p, hsa-miR-7161-5p, hsa-miR-744-3p, hsa-miR-744-5p, hsa-miR-7515, hsa-miR-758-5p, hsa-miR-759, hsa-miR-760, hsa-miR-765, hsa-miR-766-3p,
hsa-miR-766-5p, hsa-miR-767-3p, hsa-miR-770-5p, hsa-miR-7702, hsa-miR-7703, hsa-miR-7843-5p, hsa-miR-7844-5p, hsa-miR-7847-3p, hsa-miR-7849-3p, hsa-miR-7850-5p, hsa-miR-7854-3p, hsa-miR-7855-5p, hsa-miR-7973, hsa-miR-7977, hsa-miR-8053, hsa-miR-8054, hsa-miR-8055, hsa-miR-8059, hsa-miR-8061, hsa-miR-8063, hsa-miR-8066, hsa-miR-8068, hsa-miR-8069, hsa-miR-8071, hsa-miR-8073,
hsa-miR-8075, hsa-miR-8076, hsa-miR-8084, hsa-miR-8085, hsa-miR-8086, hsa-miR-8087, hsa-miR-8089, hsa-miR-8485, hsa-miR-873-5p, hsa-miR-875-3p, hsa-miR-876-5p, hsa-miR-877-3p, hsa-miR-877-5p, hsa-miR-887-5p, hsa-miR-888-5p, hsa-miR-889-3p, hsa-miR-891a-3p, hsa-miR-892b, hsa-miR-892c-5p, hsa-miR-9-3p, hsa-miR-9-5p, hsa-miR-920, hsa-miR-921, hsa-miR-922, hsa-miR-92a-2-5p,
hsa-miR-92a-3p, hsa-miR-92b-3p, hsa-miR-92b-5p, hsa-miR-93-3p, hsa-miR-93-5p, hsa-miR-935, hsa-miR-939-3p, hsa-miR-939-5p, hsa-miR-940, hsa-miR-942-5p, hsa-miR-95-3p, hsa-miR-9500, hsa-miR-96-5p, hsa-miR-98-5p, hsa-miR-99a-5p, hsa-miR-99b-5p

microRNA set: ubiquitin-dependent ERAD pathway (GO:0030433)
